GO term: negative regulation of proteolysis
Species: Xenopus laevis
Database: Gene Ontology annotations
Description: Any process that stops, prevents, or reduces the frequency, rate or extent of the hydrolysis of a peptide bond or bonds within a protein.
Identifier: GO:0045861
Synonyms: down regulation of proteolysis; down-regulation of proteolysis; downregulation of proteolysis; negative regulation of peptidolysis
Parent terms: is a regulation of proteolysis; is a negative regulation of protein metabolic process
Regulates: negatively regulates proteolysis
Child terms with annotated genes: negative regulation of protein processing (1)
Aspect: biological process
Evidence codes: IEA electronic annotation; IMP mutant phenotype; ISS sequence or structural similarity

Genes annotated directly (5):
- serpine2.S (serpin peptidase inhibitor, clade E (nexin, plasminogen activator inhibitor type 1), member 2 S homeolog): acts upstream of or within, IEA
- serpine2.L (serpin peptidase inhibitor, clade E (nexin, plasminogen activator inhibitor type 1), member 2 L homeolog): acts upstream of or within, IEA
- xiap.L (X-linked inhibitor of apoptosis L homeolog): acts upstream of or within, IMP PMID:15853809
- bag6.L (BAG cochaperone 6 L homeolog): acts upstream of or within, ISS
- bag6.S (BAG cochaperone 6 S homeolog): acts upstream of or within, ISS

Further genes annotated to more specific terms (1):
tmem98.L
